Organism: Gallus gallus
Source: Gene Ontology annotations
Aspect: molecular function
Evidence codes: IEA electronic annotation

Genes annotated directly (1):
- TRMT10C (tRNA methyltransferase 10C, mitochondrial RNase P subunit): enables, IEA

GO term: tRNA (adenine(9)-N1)-methyltransferase activity
Catalysis of the reaction: adenosine(9) in tRNA + S-adenosyl-L-methionine = H+ + N(1)-methyladenosine(9) in tRNA + S-adenosyl-L-homocysteine.
Identifier: GO:0160106
Synonyms: tRNA (adenine(9)-N(1))-methyltransferase activity; tRNA m(1)A(9)-methyltransferase; tRNA(m(1)G(9)/m(1)A(9))-methyltransferase
Parent terms: is a tRNA (adenine) methyltransferase activity
